pulmonary tuberculosis
Homo sapiens, Alliance of Genome Resources disease annotations

A tuberculosis that is a contagious disease located in lungs. The infection has symptom fever, has symptom cough, has symptom difficulty in breathing, has symptom inflammatory infiltrations, has symptom formation of tubercles, has symptom caseation, has symptom pleural effusion, and has symptom fibrosis.

Identifier: DOID:2957
Synonyms: Pulmonary Consumption; pulmonary consumptions; Pulmonary Phthises; Pulmonary Phthisis; pulmonary tuberculoses
Parent terms: is a tuberculosis; is a lung disease; is a Respiratory Tract Infections
Evidence codes: IAGP association of genotype and phenotype; IDA direct assay; IEP expression pattern; IGI genetic interaction

Associated genes (91):
- ABCB1 (ATP binding cassette subfamily B member 1): implicated, IAGP PMID:26067842
- ADA (adenosine deaminase): marker, IEP PMID:12194640; IEP PMID:19460251; IEP PMID:2212911
- ADA2 (adenosine deaminase 2): marker, IEP PMID:19460251
- ADIPOQ (adiponectin, C1Q and collagen domain containing): marker, IEP PMID:22022605
- AKT1 (AKT serine/threonine kinase 1): implicated, IAGP PMID:20141546
- ALOX5 (arachidonate 5-lipoxygenase): implicated, IAGP PMID:18174194
- ATF3 (activating transcription factor 3): marker, IEP PMID:20856677
- C3 (complement C3): marker, IEP PMID:19472039
- CCL1 (C-C motif chemokine ligand 1): implicated, IAGP PMID:19057661
- CCL2 (C-C motif chemokine ligand 2): implicated, IAGP PMID:20111728
- CCL5 (C-C motif chemokine ligand 5): marker, IEP PMID:15128813 | implicated, IAGP PMID:19335954
- CCR5 (C-C motif chemokine receptor 5): marker, IEP PMID:16379602
- CD14 (CD14 molecule): implicated, IAGP PMID:18008256 | marker, IEP PMID:18008256
- CD163 (CD163 molecule): marker, IEP PMID:27684274; IEP PMID:27685837
- CD1D (CD1d molecule): implicated, IAGP PMID:30972222
- CD209 (CD209 molecule): implicated, IAGP PMID:24874302; IAGP PMID:19126442
- CD274 (CD274 molecule): marker, IEP PMID:23661793
- CD36 (CD36 molecule (CD36 blood group)): implicated, IAGP PMID:28693442
- CD40LG (CD40 ligand): implicated, IAGP PMID:26043172; IGI PMID:26043172
- CD86 (CD86 molecule): marker, IEP PMID:17713660
- CHIT1 (chitinase 1): marker, IEP PMID:22563552 | implicated, IDA PMID:22956876
- CLEC4M (C-type lectin domain family 4 member M): implicated, IAGP PMID:24874302
- CRP (C-reactive protein): marker, IEP PMID:21219690; IEP PMID:21197091
- CXCL10 (C-X-C motif chemokine ligand 10): marker, IEP PMID:29843631
- CXCL8 (C-X-C motif chemokine ligand 8): marker, IEP PMID:16001981
- CYP27B1 (cytochrome P450 family 27 subfamily B member 1): implicated, IAGP PMID:38876405
- DDIT3 (DNA damage inducible transcript 3): marker, IEP PMID:20856677
- DUSP14 (dual specificity phosphatase 14): implicated, IAGP PMID:26938665
- EGFR (epidermal growth factor receptor): implicated, IAGP PMID:29621876; IAGP PMID:22173705
- EREG (epiregulin): implicated, IAGP PMID:30634928
- FCGR1A (Fc gamma receptor Ia): marker, IEP PMID:26025597; IEP PMID:30970080
- FOXP3 (forkhead box P3): implicated, IAGP PMID:29020928
- GBE1 (1,4-alpha-glucan branching enzyme 1): implicated, IAGP PMID:28355295
- GBP5 (guanylate binding protein 5): marker, IEP PMID:26025597
- GSTM1 (glutathione S-transferase mu 1): implicated, IAGP PMID:20297661
- GSTT1 (glutathione S-transferase theta 1): implicated, IAGP PMID:20297661
- GZMA (granzyme A): marker, IEP PMID:26025597
- HAVCR2 (hepatitis A virus cellular receptor 2): marker, IEP PMID:21382414
- HLA-DPB1 (major histocompatibility complex, class II, DP beta 1): implicated, IAGP PMID:18652916
- HLA-DQB1 (major histocompatibility complex, class II, DQ beta 1): implicated, IAGP PMID:24024195; IAGP PMID:19230186; IAGP PMID:28612994
- HLA-DRB1 (major histocompatibility complex, class II, DR beta 1): implicated, IAGP PMID:28612994; IAGP PMID:24024195
- IDO1 (indoleamine 2,3-dioxygenase 1): marker, IEP PMID:32369456
- IFNG (interferon gamma): implicated, IAGP PMID:39260130
- IFNGR1 (interferon gamma receptor 1): implicated, IAGP PMID:17392024; IGI PMID:19575238
- IFNGR2 (interferon gamma receptor 2): implicated, IAGP PMID:22057826
- IL12RB1 (interleukin 12 receptor subunit beta 1): implicated, IAGP PMID:15243935
- IL13 (interleukin 13): marker, IEP PMID:10608794
- IL15 (interleukin 15): marker, IEP PMID:11742275
- IL17A (interleukin 17A): implicated, IAGP PMID:26345782; IAGP PMID:36483566
- IL17F (interleukin 17F): implicated, IAGP PMID:23219503; IAGP PMID:26045845; IAGP PMID:26345782; 1 more
- IL18 (interleukin 18): marker, IEP PMID:15955140
- IL1B (interleukin 1 beta): implicated, IAGP PMID:16634865 | marker, IEP PMID:10543265; IEP PMID:10631206
- IL1RN (interleukin 1 receptor antagonist): implicated, IDA PMID:14619382 | marker, IEP PMID:10543265; IEP PMID:10631206
- IL23R (interleukin 23 receptor): implicated, IAGP PMID:36483566
- IL27 (interleukin 27): implicated, IAGP PMID:30948177; IAGP PMID:31949807
- IL32 (interleukin 32): marker, IEP PMID:31378983
- IL4R (interleukin 4 receptor): marker, IEP PMID:21251883
- IL6 (interleukin 6): marker, IEP PMID:20624776
- IL6R (interleukin 6 receptor): marker, IEP PMID:20019339
- IRAK1 (interleukin 1 receptor associated kinase 1): implicated, IGI PMID:26043172; IAGP PMID:26043172
- ITIH4 (inter-alpha-trypsin inhibitor heavy chain 4): marker, IEP PMID:29636444
- JUN (Jun proto-oncogene, AP-1 transcription factor subunit): implicated, IDA PMID:19737230
- KIR3DS1 (killer cell immunoglobulin like receptor, three Ig domains and short cytoplasmic tail 1): implicated, IAGP PMID:22653583
- LTA (lymphotoxin alpha): implicated, IAGP PMID:20180006
- MARCO (macrophage receptor with collagenous structure): implicated, IAGP PMID:23617307; IAGP PMID:27853145; IAGP PMID:28693442
- MBL2 (mannose binding lectin 2): implicated, IAGP PMID:19199550
- MIF (macrophage migration inhibitory factor): implicated, IAGP PMID:20439102
- MIR30A (microRNA 30a): marker, IEP PMID:25866116
- NAT2 (N-acetyltransferase 2): implicated, IAGP PMID:20297661
- NFKBIA (NFKB inhibitor alpha): marker, IEP PMID:9379002
- NOD2 (nucleotide binding oligomerization domain containing 2): implicated, IAGP PMID:18419343
- NOS2 (nitric oxide synthase 2): marker, IEP PMID:39046034 | implicated, IGI PMID:19575238; IAGP PMID:19575238
- PDCD1 (programmed cell death 1): marker, IEP PMID:23661793
- PDCD1LG2 (programmed cell death 1 ligand 2): marker, IEP PMID:23661793
- PLAUR (plasminogen activator, urokinase receptor): marker, IEP PMID:18359089
- PTGDR2 (prostaglandin D2 receptor 2): marker, IEP PMID:37460564
- PTPN22 (protein tyrosine phosphatase non-receptor type 22): implicated, IAGP PMID:19563523
- SFTPA1 (surfactant protein A1): implicated, IAGP PMID:16292672; IAGP PMID:12476938
- SLC11A1 (solute carrier family 11 member 1): implicated, IAGP PMID:24024195; IAGP PMID:21169917
- TAP1 (transporter 1, ATP binding cassette subfamily B member): implicated, IAGP PMID:21843574
- TAP2 (transporter 2, ATP binding cassette subfamily B member): implicated, IAGP PMID:9062973
- TLR1 (toll like receptor 1): marker, IEP PMID:16493059 | implicated, IAGP PMID:37051380
- TLR10 (toll like receptor 10): implicated, IAGP PMID:37051380
- TLR2 (toll like receptor 2): implicated, IAGP PMID:30529560; IAGP PMID:20113509; IAGP PMID:38706548; 4 more | marker, IEP PMID:19552525
- TLR4 (toll like receptor 4): marker, IEP PMID:18008256 | implicated, IAGP PMID:20403143; IGI PMID:19575238; IAGP PMID:25928077; 1 more
- TLR6 (toll like receptor 6): implicated, IAGP PMID:37051380
- TLR8 (toll like receptor 8): implicated, IAGP PMID:18927625; IAGP PMID:21846947; IGI PMID:26043172; 7 more
- TLR9 (toll like receptor 9): implicated, IAGP PMID:30529560; IAGP PMID:37051380; IAGP PMID:19771452
- TNF (tumor necrosis factor): implicated, IDA PMID:18212516; IAGP PMID:20650298
- TREM1 (triggering receptor expressed on myeloid cells 1): marker, IEP PMID:29844416
- VDR (vitamin D receptor): implicated, IAGP PMID:38706548; IAGP PMID:18231846; IAGP PMID:15295697; 5 more

Shown not to apply (6):
- CYBA (cytochrome b-245 alpha chain): not implicated, IAGP PMID:16608528
- CYP27B1 : not implicated, IAGP PMID:33882819
- IFNGR2 : not implicated, IAGP PMID:25815589
- IL12RB1 : not implicated, IAGP PMID:17392024
- IL17A : not implicated, IAGP PMID:26045845; IAGP PMID:34958532
- IL17F : not implicated, IAGP PMID:23219503; IAGP PMID:26045845; IAGP PMID:34958532
